# negative regulation of cold-induced thermogenesis

Organism: Macaca mulatta
Source: Gene Ontology annotations
Aspect: biological process
Evidence codes: IEA electronic annotation

Any process that stops, prevents, or reduces the rate of cold-induced thermogenesis.

Genes annotated directly: involved in, IEA (35):
- ABHD6 (abhydrolase domain containing 6, acylglycerol lipase)
- ACOT11 (acyl-CoA thioesterase 11)
- ACTN3 (actinin alpha 3)
- ADAM17 (ADAM metallopeptidase domain 17)
- ADAMTS5 (ADAM metallopeptidase with thrombospondin type 1 motif 5)
- ADIPOQ (adiponectin, C1Q and collagen domain containing)
- ARRDC3 (arrestin domain containing 3)
- ATF4 (activating transcription factor 4)
- DDIT3 (DNA damage inducible transcript 3)
- FLCN (folliculin)
- FOXC2 (forkhead box C2)
- HOXC10 (homeobox C10)
- ID1 (inhibitor of DNA binding 1)
- IL15 (interleukin 15)
- IL18R1 (interleukin 18 receptor 1)
- IP6K1 (inositol hexakisphosphate kinase 1)
- LAMA4 (laminin subunit alpha 4)
- LGR4 (leucine rich repeat containing G protein-coupled receptor 4)
- MAP2K6 (mitogen-activated protein kinase kinase 6)
- NOTCH1 (notch receptor 1)
- NOVA2 (NOVA alternative splicing regulator 2)
- NR1D1 (nuclear receptor subfamily 1 group D member 1)
- NR1H3 (nuclear receptor subfamily 1 group H member 3)
- PGAM5 (PGAM family member 5, mitochondrial serine/threonine protein phosphatase)
- PLCL1 (phospholipase C like 1 (inactive))
- PLCL2 (phospholipase C like 2)
- QKI (QKI, KH domain containing RNA binding)
- RB1 (RB transcriptional corepressor 1)
- RBPJ (recombination signal binding protein for immunoglobulin kappa J region)
- RHEB (Ras homolog, mTORC1 binding)
- STK11 (serine/threonine kinase 11)
- TLE3 (TLE family member 3, transcriptional corepressor)
- TLR4 (toll like receptor 4)
- WNT10B (Wnt family member 10B)
- ZNF423 (zinc finger protein 423)

Identifier: GO:0120163
Parent terms: is a negative regulation of multicellular organismal process; is a regulation of cold-induced thermogenesis
Regulates: negatively regulates cold-induced thermogenesis
